# CCAGCGC

Organism: Homo sapiens
Source: miEAA, miRBase Seed family mature

microRNAs (1):
- hsa-miR-4738-5p
